# T cells, Lymph node

Organism: Homo sapiens
Source: singleCellBase
Tissue: Lymph node

Markers, PMID 31402260 (1):
CD3E

Papers: Single-Cell Survey of Human Lymphatics Unveils Marked Endothelial cells Heterogeneity and Mechanisms of Homing for Neutrophils
